# spermatogenic failure 24

Organism: Homo sapiens
Source: Rat Genome Database disease ontology annotations
Evidence codes: IAGP association of genotype and phenotype; ISS sequence or structural similarity

A spermatogenic failure characterized by multiple morphologic abnormalities of the flagella, malformed sperm heads, and very low sperm counts that has material basis in homozygous or compound heterozygous mutation in the CFAP69 gene on chromosome 7q21.13.

Genes annotated directly (1):
- CFAP69 (cilia and flagella associated protein 69): IAGP from ClinVar; IAGP from OMIM; IAGP from ClinVar PMID:25741868; 1 more

Identifier: DOID:0111929
Synonyms: CFAP69-RELATED CONDITION; SPGF24
Parent terms: is a autosomal recessive disease; is a spermatogenic failure
